GO term: attachment of GPI anchor to protein
Species: Danio rerio
Database: Gene Ontology annotations
Description: A transamidation reaction that results in the cleavage of the polypeptide chain and the concomitant transfer of the GPI anchor to the newly formed carboxy-terminal amino acid of the anchored protein. The cleaved C-terminal contains the C-terminal GPI signal sequence of the newly synthesized polypeptide chain.
Identifier: GO:0016255
Parent terms: is a protein maturation; part of GPI anchored protein biosynthesis
Aspect: biological process
Evidence codes: IBA biological aspect of ancestor; IEA electronic annotation

Genes annotated directly (2):
- gpaa1 (glycosylphosphatidylinositol anchor attachment 1): involved in, IBA
- pigt (phosphatidylinositol glycan anchor biosynthesis, class T): involved in, IEA
